Organism: Danio rerio
Source: Gene Ontology annotations
Aspect: biological process
Evidence codes: IMP mutant phenotype

Genes annotated directly (7):
- tnfrsf19 (tumor necrosis factor receptor superfamily, member 19): acts upstream of or within, IMP PMID:24466042
- smad5 (SMAD family member 5): acts upstream of or within, IMP PMID:25603803
- lbx2 (ladybird homeobox 2): involved in, IMP PMID:22216300
- anos1a (anosmin 1a): acts upstream of or within, IMP PMID:30122631
- phf8 (PHD finger protein 8): acts upstream of or within, IMP PMID:33330448
- lef1 (lymphoid enhancer binding factor 1): acts upstream of or within, IMP PMID:21862556
- anos1b (anosmin 1b): acts upstream of or within, IMP PMID:30122631

GO term: posterior lateral line neuromast deposition
The process in which a migrating neuromast primordium deposits clusters of undifferentiated cells (proneuromasts) along its migratory path in the developing posterior lateral line.
Identifier: GO:0048922
Parent terms: is a neuromast deposition; part of posterior lateral line neuromast development
